GO term: 3-demethylubiquinol 3-O-methyltransferase activity
Species: Escherichia coli K-12
Database: Gene Ontology annotations
Description: Catalysis of the reaction: a 3-demethylubiquinol + S-adenosyl-L-methionine = a ubiquinol + S-adenosyl-L-homocysteine + H+.
Identifier: GO:0061542
Synonyms: 3-demethylubiquinol-n 3-O-methyltransferase activity
Parent terms: is a O-methyltransferase activity; is a S-adenosylmethionine-dependent methyltransferase activity
Aspect: molecular function
Evidence codes: IDA direct assay; IEA electronic annotation

Genes annotated directly (1):
- ubiG (bifunctional 3-demethylubiquinone-8 3-O-methyltransferase and 2-octaprenyl-6-hydroxyphenol methylase): enables, IDA PMID:10419476; IEA
